cyclin/CDK positive transcription elongation factor complex
Gallus gallus, Gene Ontology annotations

A transcription elongation factor complex that facilitates the transition from abortive to productive elongation by phosphorylating the CTD domain of the large subunit of DNA-directed RNA polymerase II, holoenzyme. Contains a cyclin and a cyclin-dependent protein kinase catalytic subunit.

Identifier: GO:0008024
Parent terms: is a transcription elongation factor complex; is a nuclear cyclin-dependent protein kinase holoenzyme complex; is a carboxy-terminal domain protein kinase complex
Child terms with annotated genes: P-TEFb complex (2)
Aspect: cellular component
Evidence codes: IBA biological aspect of ancestor; IEA electronic annotation

Genes annotated directly (8):
- CCNK (cyclin K): part of, IBA
- CCNT1 (cyclin T1): part of, IBA; IEA
- CCNT2 (cyclin T2): part of, IBA; IEA
- CDK12 (cyclin dependent kinase 12): part of, IBA
- CDK13 (cyclin dependent kinase 13): part of, IBA
- CDK9 (cyclin dependent kinase 9): part of, IEA
- RB1 (RB transcriptional corepressor 1): colocalizes with, IEA
- SNW1 (SNW domain containing 1): colocalizes with, IEA
